Weibel-Palade body
Gallus gallus, Gene Ontology annotations

A large, elongated, rod-shaped secretory granule characteristic of vascular endothelial cells that contain a number of structurally and functionally distinct proteins, of which the best characterized are von Willebrand factor (VWF) and P-selectin. Weibel-Palade bodies are formed from the trans-Golgi network in a process that depends on VWF, which is densely packed in a highly organized manner, and on coat proteins that remain associated with the granules. Upon cell stimulation, regulated exocytosis releases the contained proteins to the cell surface, where they act in the recruitment of platelets and leukocytes and in inflammatory and vasoactive responses.

Identifier: GO:0033093
Parent terms: is a clathrin-coated vesicle; is a secretory granule
Aspect: cellular component
Evidence codes: IEA electronic annotation

Genes annotated directly: located in, IEA (4):
- VWF (von Willebrand factor)
- UNC13D (unc-13 homolog D)
- APOLD1 (apolipoprotein L domain containing 1)
- ECE1 (endothelin converting enzyme 1)
